PMC4671994-ijbsv11p1363s1.xlsx-Up And Down Regulated genes-Gene
Homo sapiens, Enrichr library Rummagene signatures

Study: PMC4671994
Set type: gene sets mined from supplementary tables of open-access papers
Resource: https://rummagene.com/

Labelled up (1065):
AADAC, AAR2, AARS2, AARSD1, ABCA5, ABCE1, ABCF2, ABCF2-H2BK1, ABCG1, ABHD12B, ABL2, ACAT2, ACOX3, ACP3, ACSL3, ACTBL2, ACTL6A, ACVR1, ADAM19, ADAMTS15, ADAT2, ADCY6, ADGRF1, ADGRG1, ADHFE1,
ADM2, ADRM1, ADSL, AFF1, AGR2, AHNAK2, AIF1L, AIM2, AK4, AK4P3, AKAP1, AKT3, ALDH1A3, ALKBH2, ALS2CL, ALYREF, AMD1, AMER1, AMPD3, AMY1A, AMY1B, AMY1C, AMY2A, AMY2B, ANGPTL1,
ANK3, ANKLE2, AOPEP, AP1S3, APOO, AQP3, AR, ARAP2, ARHGAP42, ARHGEF28, ARHGEF37, ARL6IP1, ARRDC2, ARSA, ASAP2, ASF1A, ATAD3A, ATAD3B, ATAD3C, ATG4D, ATL2, ATOSA, ATP10D, ATP1A4, ATP2A2,
ATP5F1A, ATP5MC1, ATP8A1, ATPSCKMT, ATRIP, ATXN2, B3GALT4, B4GALNT1, B4GALNT4, BACH1, BACH2, BAG2, BASP1, BAZ2B, BCAS1, BCAT1, BCL11B, BCL2, BCLAF3, BCS1L, BDH2, BEND3, BICD1, BICDL2, BICRAL,
BIN1, BLM, BLMH, BMERB1, BMP3, BMPR2, BRCA1, BRD10, BRIX1, BRPF3, BTBD16, BTBD9, BUB1B, BYSL, C3, CACHD1, CALCOCO1, CALD1, CALML3, CAPN13, CAPN8, CARD14, CASZ1, CATSPER1, CBS,
CBX1, CBX2, CBX3, CBX5, CCDC126, CCDC146, CCDC34, CCDC85B, CCDC92, CCN1, CCNA2, CCNB1, CCND1, CCNE1, CCNG2, CCT2, CD36, CD83, CDC42EP4, CDC45, CDCA5, CDCP1, CDH2, CDK1, CDK4,
CDS1, CDT1, CEACAM1, CEACAM19, CEACAM5, CEACAM6, CEACAM7, CEBPA, CENPM, CENPS, CENPS-CORT, CENPV, CEP170, CEP57, CHAC2, CHAF1A, CHAF1B, CHCHD10, CHCHD4, CHEK1, CHST11, CILK1, CKS1B, CKS2, CLIP4,
CMSS1, CMYA5, CNBP, CNKSR3, CNNM2, CNTNAP3, CNTNAP3B, CNTNAP3C, COL12A1, COL28A1, COL4A1, COQ2, COQ3, CPEB2, CPNE2, CPQ, CRB3, CREB3L2, CREBBP, CREBRF, CRYBG2, CSTA, CTNNAL1, CTU2, CXCR6,
CYB5A, CYP2R1, CYP2S1, CYTH1, DAAM1, DAPK2, DAPK3, DBN1, DCBLD2, DDIT4, DDX11, DDX11L8, DDX12P, DDX55, DDX60, DENND1C, DHCR24, DHCR7, DHODH, DHRS9, DHX9, DKC1, DLEU7, DNA2, DNAAF2,
DNAAF9, DNAH5, DNAJA1, DNM3, DOCK5, DOCK9, DOLPP1, DOP1B, DPYSL3, DSG3, DSN1, DST, DTD2, DTL, DTYMK, DUS3L, E2F2, E2F8, EBPL, ECE1, EDA2R, EEF1AKMT2, EEF1AKMT3, EEF2, EEPD1,
EHD2, EIF1AX, EIF1AY, EIF2B3, EIF2B5, ELAC1, ELAVL2, ELF5, ELOVL1, ELOVL6, EMC6, EMG1, EML2, ENAH, ENO1, ENTPD3, EP300, EP400, EPCAM, EPGN, EPOP, EPPK1, EPS8L1, ERBIN, ERC1,
ERCC1, ERCC6L, ETV4, EVI5L, EXO1, EXOC6B, EXOSC2, EXOSC9, EXTL2, EZH2, F12, F2RL1, FAH, FAM110C, FAM3C, FANCD2, FANCI, FANCM, FARSB, FAT2, FBXL20, FBXO21, FBXO5, FCHO2, FCHSD1,
FDFT1, FDPS, FEN1, FERMT2, FGD4, FGFR1, FGFR3, FHDC1, FHL2, FHOD3, FJX1, FKBP4, FKBP5, FLAD1, FLRT2, FOXD1, FOXL1, FOXO1, FOXO4, FRK, FSIP2, FYTTD1, GAB1, GABARAPL1, GABARAPL3,
GADD45B, GCAT, GCC2, GDA, GEMIN4, GEMIN5, GEMIN6, GGH, GINS1, GINS2, GINS3, GINS4, GJB2, GJB4, GLA, GLCE, GLIS3, GMNN, GNAI1, GNG10, GNL3, GNRH1, GOLGA7B, GOLIM4, GPD2,
GREB1L, GRINA, GSTCD, GSTM3, GTF2H3, GTPBP3, GXYLT1, H1-3, H1-5, H2AC20, H2AC21, H2AC25, H2AC4, H2AC7, H2AC8, H2AJ, H2AX, H2AZ2, H2BC13, H2BC18, H2BC5, H3C13, H3C14, H3C15, H4C1,
H4C11, H4C12, H4C13, H4C14, H4C15, H4C16, H4C2, H4C3, H4C4, H4C5, H4C6, H4C8, H4C9, HBP1, HDAC5, HDDC3, HDHD5, HECA, HEG1, HELZ2, HES1, HEXB, HEY1, HIRIP3, HMBOX1,
HMGB3, HMGCR, HMGCS1, HMGN3, HMMR, HNRNPA0, HNRNPAB, HNRNPC, HNRNPCL1, HNRNPCL2, HNRNPCL4, HNRNPH2, HOOK3, HS3ST1, HSPA8, HSPA9, HSPD1, HSPE1, HTR1D, HTR7, HYAL4, ICA1, IFI44, IFIH1, IFIT3,
IFT46, IGF1R, IGF2, IGFBP3, IGFBP6, IGSF3, IL22RA1, ILF2, ILK, IMPA2, IMPDH1, ING1, INSIG1, INSR, IRF5, IRS2, ITGAV, ITGB8, ITM2C, ITPRID2, ITSN2, IYD, JAG2, JHY, JMJD8,
JMY, JPH1, KCNJ15, KCNK5, KCNMB4, KCTD15, KHNYN, KIAA1217, KIF15, KIF16B, KIF22, KIF2C, KIF5C, KLF7, KLHL13, KLHL24, KLK6, KMO, KNTC1, KPNA2, KRT13, KRT14, KRT19, KRT6A, KRT6B,
KRT6C, KRT80, LAMA1, LAMB3, LCMT2, LCOR, LDB3, LDHA, LDHB, LDLR, LEPR, LGALSL, LHFPL2, LIFR, LIMCH1, LIPG, LIPH, LMNB1, LOXL2, LPCAT1, LPP, LRP11, LRP4, LRR1, LRRC45,
LRRCC1, LRRD1, LTBP3, LYAR, LYSMD2, LYST, MAF, MAGI1, MAK16, MAML3, MANEAL, MAP1B, MAP2, MAP2K6, MAP3K9, MBD5, MBD6, MBNL1, MCM10, MCM2, MCM4, MCM5, MCM6, MCM7, MCU,
MED31, MEGF11, MEGF9, METTL13, METTL3, MFAP3L, MICAL2, MINAR1, MLXIP, MPV17L2, MRM2, MRM3, MRPL1, MRPL10, MRPL12, MRPL15, MRPL17, MRPL35, MRPS12, MRPS2, MRPS26, MRTO4, MSH2, MT1X, MT2A,
MTFP1, MTHFD1, MTM1, MTSS1, MUC16, MXD1, MYB, MYH14, MYH9, MYO1D, MYO1E, MYO6, N4BP3, NASP, NAV2, NBEA, NCAPG, NCLN, NCOA6, NDRG4, NDUFA5, NDUFAF4, NDUFB10, NDUFS5, NEBL,
NEDD9, NETO2, NFAT5, NFATC2, NFIL3, NIP7, NIPAL2, NIPAL3, NLN, NLRC5, NME1, NMNAT2, NMU, NOL11, NOLC1, NONO, NOP16, NOP2, NOP56, NOP58, NPM1, NR1D2, NR1H3, NRARP, NRCAM,
NRP1, NRP2, NSMCE4A, NTMT1, NTN1, NUCKS1, NUCLEOLIN, NUDT15, NUDT8, NUP205, NUP35, NUP93, NXT1, OAF, OASL, OCLN, ODAPH, ODC1, OGFRL1, OIP5, OPN3, OPTN, OSBP2, OSMR, OSTC,
OVGP1, P2RY6, PA2G4, PACS1, PADI1, PAICS, PAK1IP1, PALLD, PALM2AKAP2, PAPSS1, PARD6B, PARP1, PARP3, PAWR, PCDH1, PCDH7, PCLAF, PCMTD1, PCNA, PCSK9, PDCD1LG2, PDGFB, PDLIM5, PDSS1, PDXP,
PEBP1, PEG10, PES1, PFAS, PGAM1, PGAM4, PGAM5, PGD, PGM1, PGP, PGRMC2, PHF21A, PHLDA1, PICALM, PIK3R3, PINK1, PKM, PKMYT1, PKNOX2, PLA2G4A, PLAAT3, PLBD2, PLCB1, PLCXD3, PLD1,
PLEC, PLEKHA7, PLEKHM3, PLK1, PLS1, PMEPA1, PNMA1, PNPLA6, PNPO, PNPT1, PNRC1, POLA1, POLD2, POLE2, POLQ, POLR1B, POLR3K, POP1, POU2F3, PPAN, PPAN-P2RY11, PPARA, PPFIBP2, PPL, PPP1R12B,
PPP2R2C, PRDM1, PREX1, PRIM1, PRMT5, PRMT6, PRR11, PRXL2A, PSG1, PSG3, PSG4, PSG6, PSG7, PSG8, PSG9, PSME4, PSMG1, PSMG3, PSPH, PTCH1, PTCH2, PTDSS1, PTGDR2, PTGER4, PTGES3L-AARSD1,
PTGIS, PTHLH, PTMA, PTPN21, PTPRB, PTPRK, PTPRM, PTPRR, PUS7, PVRIG, PXMP2, PYCR3, QDPR, R3HCC1, RAB11FIP1, RAB20, RAB27B, RAB5B, RABEPK, RAD23B, RAD54B, RADX, RALGPS2, RAN, RANBP1,
RAPH1, RASAL2, RASEF, RASGRF1, RASSF8, RBM47, RBMX, RBPMS, RCL1, RECQL4, RERE, RFC2, RFC3, RFC5, RFT1, RGS16, RGS17, RHBDL2, RHOB, RHOU, RHOV, RICTOR, RIDA, RIMS2, RIPK2,
RIPOR1, RMI1, RNASEH2A, RND1, RNF103, RNF166, RNF19B, RNF213, RNF217, RPS29, RPS6KA6, RRAGC, RRM1, RRM2, RRN3, RRN3P2, RRP1, RRS1, RTF1, RUBCN, RUNX1, RUSC1, RUSC2, S100A2, S100A8,
S100A9, SAAL1, SACK1D, SACS, SAMD4A, SAMD8, SAPCD2, SARS2, SASH1, SATB2, SCD, SCGB3A2, SCIN, SDCBP2, SEC14L1, SEC24A, SECISBP2L, SEH1L, SEL1L3, SEMA3E, SERPINE1, SET, SETSIP, SFR1, SFXN1,
SFXN4, SGF29, SH3BGRL2, SH3PXD2A, SH3RF2, SH3YL1, SHANK2, SHANK3, SIGMAR1, SIVA1, SIX1, SKA3, SKP2, SLBP, SLC16A12, SLC18B1, SLC20A2, SLC22A23, SLC25A10, SLC25A22, SLC25A23, SLC25A29, SLC29A1, SLC2A12, SLC30A4,
SLC35D2, SLC39A10, SLC41A2, SLC41A3, SLC4A7, SLC6A14, SLC6A2, SLC6A8, SLC7A1, SLC9A1, SLIRP, SLX9, SMAD3, SMAD6, SMG1, SMS, SNN, SNRNP40, SNRPA, SNRPA1, SNRPD1, SNRPE, SNRPF, SNX10, SNX16,
SNX24, SNX33, SOCS2, SORBS2, SORD, SORL1, SOS1, SOX4, SPEN, SPINT1, SPRR3, SQLE, SRGAP1, SRM, SRPRB, SRSF2, SRSF7, SS18L2, SSH1, SSX2IP, ST6GAL1, STAG3, STARD13, STARD5, STARD7,
STAT2, STBD1, STK38L, STMN1, STX12, STXBP6, SUPT16H, SURF2, SUV39H1, SWT1, SYCP2, SYNCRIP, SYNM, SYT1, SYTL2, SYTL4, SYTL5, TAB3, TACC1, TACSTD2, TARS3, TCF3, TDRD7, TECPR1, TEDC1,
TEDC2, TEP1, TEX30, TFAP4, TFB2M, TFPI, TGFBR2, TGIF2, THBS1, THBS3, THEM4, THOC3, THOP1, THRB, TIMM10, TIMM21, TIMM22, TIMM23, TIMM23B, TIMM8A, TINAGL1, TIPIN, TJP1, TJP3, TK1,
TLCD1, TLCD3A, TMC7, TMEM109, TMEM144, TMEM167A, TMEM177, TMEM237, TMEM38B, TMEM54, TMEM97, TMPO, TMPRSS4, TMTC4, TNFRSF11A, TNFSF9, TNIP1, TNRC6C, TOE1, TOMM22, TOMM5, TP53INP1, TPM1, TPST2, TRANK1,
TRAP1, TRIM28, TRIO, TSPAN2, TSR1, TTC4, TTC5, TTC9, TTF2, TTI2, TTL, TTYH2, TUBA1A, TUBA1C, TUBB, TUBB2B, TUBB3, TUBB4A, TUBB4B, TXNDC17, TXNIP, U2AF2, UACA, UBE2D1, UBE2H,
UBE2T, UBL3, UBR4, UBXN8, UGT1A3, UGT1A4, UGT1A5, UHRF1, ULK1, UMPS, UNG, UQCC4, URM1, USP13, UTP14A, UTP14C, UTP15, VASN, VGLL3, VKORC1, VPS8, VRK1, VTCN1, WARS1, WDFY3,
WDR12, WDR3, WDR45, WDR53, WDR54, WDR74, WDTC1, WIPI1, WNK1, WWP1, XRCC2, XRCC5, YDJC, YPEL2, YPEL3, YPEL5, YWHAQ, ZBTB24, ZC3HAV1L, ZFC3H1, ZFHX3, ZFP1, ZFYVE1, ZFYVE26, ZG16B,
ZMAT3, ZNF136, ZNF180, ZNF239, ZNF32, ZNF365, ZNF48, ZNF551, ZNF593, ZNF618, ZNF629, ZNF689, ZSWIM4, ZSWIM8, ZWINT
